# PMC10328077-EMBR-24-e56467-s007.xlsx-apoE3 FH Vs apoE4 FH-Dataset EV2 - List Of All Genes Showng Up- Or Downregulation Between apoE3 FH And apoE4 FH Incubated Samples In Aβ Phagocytosis Assay

Organism: Homo sapiens
Source: Enrichr library Rummagene signatures
Set type: gene sets mined from supplementary tables of open-access papers
Resource: https://rummagene.com/

Labelled up (210):
STRN3, UBE2V2, TRAPPC8, C2CD5, WDR44, TRIM44, GPR171, PDGFC, LPIN3, NEK7, BRWD1, SP3, AKAP13, CDKL1, EPM2AIP1, PRKAR1A, IFI27L1, ARRDC3, NUP107, MT-ND4L, MIDEAS, RNF11, PAFAH1B2, NUDT19, CHP1,
TMEM209, CLDN11, PPP6R3, MARCHF3, XXYLT1, PGGT1B, ZIC2, ITPRID2, BAHD1, MTPAP, UBLCP1, PER2, OGT, TMEM263, COL27A1, MBTD1, DYNLRB1, PDZD8, PPP2R5E, FOXD1, RIN2, EIF4G3, SLC35F6, MIMS1, RDH11,
EAF1, TSPYL6, TFAP2C, EIF2S3, UTRN, FSCN1, PWWP2A, PIP4K2A, TRIM59, KHDRBS1, RAP1GDS1, PRPS2, WSB2, NKX3-1, CS, RNF169, PCF11, SLC35F2, AKAP1, RRM1, HAUS5, NINL, TNPO1, SERINC5, OGA,
CPNE8, EEF1A1, HS3ST3A1, ITGB8, TOB1, SLC12A2, IFI27L2, PPM1A, EYA3, SENP2, TMTC3, NHSL1, RBM6, CASP2, SMARCA2, NCKAP1, GCNT4, SELENOW, PTBP2, PRPF3, TASOR, QKI, CRIM1, PAN3, ETF1,
EPHA2, SENP5, RAP2B, TWSG1, HSD17B4, TBL1XR1, SLC15A4, UBE2Z, POLR1D, GNAS, PDK1, SUMO2, FEM1A, BICC1, PICALM, CAPZA1, TRA2A, ATP1B1, CTTN, PGAP1, MB21D2, PDS5B, RPS4X, DCLRE1C, GLG1,
SMAD7, NUDT4, ZDHHC2, G3BP1, SLX4IP, PLK4, IGFBP4, CDC42SE2, CNOT9, IPO8, RBBP5, ARHGEF10, POGK, SKIL, ADAM19, AMOTL2, ADNP, RICTOR, FAM171B, DNAJC3, NFIB, FAM234B, ENAH, ETV6, POLR3E,
WNK1, GAN, ADAM17, TMEM33, SPC24, CARMIL1, CAMK2D, EEF1A1P5, AEBP2, KLF5, SNAI2, PLCE1, STK17B, UBE2J1, ZC3HAV1, EFNA5, RYK, MDM2, MARCKS, DPM1, EIF2S3B, SHISA2, CLTC, PPP1CB, TOP2B,
SDC4, PKP4, KHDRBS3, IFI27, SGPL1, IRF2BP2, SYNJ2BP, UBA6, TBC1D24, STK39, NUP50, ETNK1, DLX1, HSPA1A, ARPC1B, NEIL2, TGFB1I1, AGO2, ATP6V1C2, SIAH2, MARCHF6, DBNL, SPRING1, TEAD1, TLK1,
AXL, NPEPPS, DOCK5, TSPYL1, GOLIM4, BECN1, THUMPD1, PTP4A2, WDR11, SYT14

Study: PMC10328077
